Gene set: GOBP_IMMUNE_RESPONSE_REGULATING_SIGNALING_PATHWAY
Species: Mus musculus
Database: MSigDB 2026.2.Mm, GO biological process
Description: immune response-regulating signaling pathway
Exact source: GO:0002764

Members (626):
Aars2, Abhd17a, Abhd8, Abl1, Acod1, Ada, Adcy7, Adora3, Aim2, Akt1, Alpk1, Ankrd17, Ap3b1, App, Appl1, Appl2, Arf6, Armh3, Arpp21, Arrb2, Atat1, Aurkb, Bag6, Banf1, Bax,
Bcar1, Bcl10, Bcl2, Bcl2a1d, Becn1, Blk, Blnk, Blvra, Bmx, Bpifb1, Braf, Brcc3, Brcc3dc, Btk, Btla, Btn1a1, Btn2a2, Btnl1, Btnl10, Btnl12, Btnl2, Btnl4, Btnl6, Btnl9, Btrc,
C1qbp, C1qtnf4, C3, C3ar1, C5ar1, C5ar2, Cacnb3, Cacnb4, Cactin, Card11, Carmil2, Casp1, Casp4, Casr, Cav1, Cbl, Cblb, Ccdc134, Ccdc92, Ccr7, Cd14, Cd160, Cd19, Cd22, Cd226,
Cd247, Cd274, Cd276, Cd28, Cd2ap, Cd300a, Cd300lb, Cd300ld, Cd300ld2, Cd300ld3, Cd300lf, Cd36, Cd38, Cd3d, Cd3e, Cd3g, Cd4, Cd40, Cd47, Cd5, Cd53, Cd72, Cd79a, Cd79b, Cd80,
Cd81, Cd86, Cd8a, Ceacam1, Cgas, Chuk, Clec12b, Clec2d, Clec2e, Clec2f, Clec2g, Clec2h, Clec2i, Clec4d, Clec4e, Clec4n, Clec7a, Clpb, Cmklr1, Cmtm3, Cmtm7, Cpt1a, Cptp, Cr1l, Cr2,
Crkl, Csk, Csnk1a1, Ctla4, Ctsh, Cul5, Cyba, Cyld, Cyrib, Dab2ip, Ddx39a, Ddx3x, Ddx41, Ddx56, Ddx60, Dennd1b, Dgkz, Dhx33, Dhx35, Dhx58, Dpp8, Dpp9, Dusp22, Dusp3, Ecsit,
Egfr, Eif2ak2, Eif2b1, Eif2b2, Eif2b3, Eif2b4, Eif2b5, Elf1, Elp6, Enpp3, Epg5, Erbin, Ermap, Esr1, Ezr, F2rl1, Fam118b, Fam120a, Fbxl2, Fcer1a, Fcer1g, Fcer2a, Fcgr1, Fcgr2b, Fcgr3,
Fcgr4, Fcho1, Fcmr, Fcna, Fcnb, Fcrl5, Fer, Ffar2, Fgl1, Fosl1, Fosl2, Foxp1, Foxp3, Fpr-rs3, Fpr-rs4, Fpr-rs6, Fpr-rs7, Fpr1, Fpr2, Fpr3, Frk, Fyb1, Fyb2, Fyn, Gata3,
Gbp2, Gbp5, Gcsam, Gdi1, Gfi1, Gkn2, Gm12610, Gm6377, Gnas, Gp6, Gpatch3, Gpld1, Gpr108, Gpr33, Gps2, Gramd4, Grb2, Gsdmd, Gusb, Havcr2, Hcfc2, Hdac6, Herc6, Hmgb1, Hras,
Hsp90b1, Hspa1a, Hspa1b, Hspa8, Hspd1, Icosl, Ifi207, Ifi35, Ifih1, Ifng, Ighe, Ighm, Igtp, Ikbip, Ikbkg, Il20rb, Inava, Ipo5, Irak1, Irak2, Irak3, Irak4, Irf1, Irf2, Irf3,
Irf4, Irf5, Irf7, Irgm1, Irgm2, Itch, Itgam, Itk, Itpripl1, Kat2a, Kat5, Kcnj8, Kcnk13, Kcnk6, Kcnn4, Khdrbs1, Kir3dl1, Kit, Klhl6, Klrc1, Klrc2, Klrc3, Klrd1, Klre1, Klri1,
Klri2, Klrk1, Lacc1, Lag3, Lair1, Lamp2, Laptm5, Lat, Lat2, Lats1, Lats2, Lax1, Lbp, Lck, Lcp2, Letmd1, Lgals3, Lgr4, Lilra5, Lilra6, Lilrb4a, Lilrb4b, Lime1, Lipa, Lpxn,
Lrch4, Lrrc14, Lrrc19, Lrrfip2, Lsm14a, Ltf, Ly96, Lyn, Lyplal1, Malt1, Map2k3, Map2k6, Map3k20, Map3k7, Mapk1, Mapk11, Mapk14, Mapk8, Mapkapk2, Mapkapk3, Marchf5, Mark4, Masp1, Masp2, Mavs,
Mbl2, Mef2c, Mefv, Mfhas1, Mog, Ms4a1, Msr1, Mul1, Myd88, Myo1f, Myo1g, Nagk, Naglu, Nck1, Nckap1l, Ncr1, Nectin2, Nek7, Nek9, Nfam1, Nfatc2, Nfkb1, Nfkbia, Nfkbid, Nfkbil1,
Nfkbiz, Ninj1, Nlrc3, Nlrp1a, Nlrp1b, Nlrp3, Nlrp6, Nlrx1, Nmi, Nod1, Nod2, Nop53, Nos2, Nploc4, Nr1d1, Nr1h3, Nr1h4, Nr4a3, Nras, Oas1a, Oas1c, Oas1d, Oas1e, Oas1f, Oas1h,
Oas3, Oasl1, Ogt, Or6a2, Oscar, Otud4, Otulin, P2rx7, Parp1, Pawr, Pcbp2, Pdcd1, Pdcd1lg2, Pde4b, Pde4d, Pdpk1, Peli1, Peli2, Peli3, Pepd, Phb1, Phb2, Phpt1, Pigr, Pik3ap1,
Pik3r1, Pikfyve, Pira12, Pira13, Pira2, Pirb, Pja2, Plcg1, Plcg2, Plcl2, Pld3, Pld4, Plekha1, Plscr1, Plscr2, Ppp2ca, Ppp6c, Ppt1, Pram1, Prkcb, Prkce, Prkch, Prkd1, Prkd2, Prkdc,
Prmt5, Prnp, Psen1, Psen2, Pten, Ptgs2os, Ptpn11, Ptpn2, Ptpn22, Ptpn6, Ptprc, Ptprj, Ptprs, Pum1, Pum2, Pvrig, Pycard, Rab11fip2, Rab13, Rab29, Rab7b, Rabgef1, Ranbp2, Rap1a, Rapgef1,
Rbck1, Rc3h1, Rc3h2, Reg3g, Rela, Rftn1, Rgcc, Rictor, Rigi, Riok3, Ripk2, Rnf115, Rnf125, Rnf135, Rnf144a, Rnf170, Rnf185, Rnf31, Rnf34, Rnf39, Rnf7, Rps3, Rps6ka3, Rsad2, Rtn4,
S100a14, S100a8, S100a9, Sarm1, Scimp, Sec14l1, Sh2b2, Sh2d1a, Sh2d1b1, Shb, Shc1, Siglech, Sirt2, Siva1, Skap1, Skint1, Skint10, Skint11, Skint2, Skint3, Skint4, Skint5, Skint6, Skint7, Skint8,
Skint9, Sla2, Slc15a2, Slc15a3, Slc15a4, Slc19a1, Slc39a10, Slc39a6, Slc46a2, Smad6, Smpdl3a, Smpdl3b, Smurf1, Smurf2, Sos1, Sppl3, Spsb3, Sqstm1, Src, Stap1, Steep1, Sting1, Stk11, Stmp1, Stoml2,
Syk, Tab1, Taok3, Tarbp2, Tasl, Tax1bp1, Tbk1, Tec, Tespa1, Tgfb1, Themis, Themis2, Themis3, Thy1, Ticam1, Ticam2, Tifa, Tifab, Tirap, Tkfc, Tlr1, Tlr11, Tlr12, Tlr13, Tlr2,
Tlr3, Tlr4, Tlr5, Tlr6, Tlr7, Tlr8, Tlr9, Tmem126a, Tnf, Tnfaip3, Tnfrsf21, Tnip1, Tnip2, Tnip3, Traf3, Traf3ip3, Traf6, Trat1, Trem2, Treml4, Trex1, Tril, Trim10, Trim11, Trim15,
Trim25, Trim3, Trim30a, Trim31, Trim32, Trim56, Trim65, Trim69, Tspan6, Txk, Tyro3, Tyrobp, Ubash3a, Ube2n, Ubqln1, Ubr2, Ufd1, Ufl1, Unc93b1, Usp12, Usp15, Usp17le, Usp18, Usp46, Usp50,
Usp9x, Vav1, Vav2, Vav3, Vtcn1, Washc4, Wdfy1, Wnk1, Xiap, Xpnpep1, Ywhae, Zap70, Zc3h12a, Zc3hav1, Zcchc3, Zdhhc1, Zdhhc12, Zdhhc18, Zdhhc3, Zdhhc4, Zdhhc5, Zdhhc9, Zfp683, Znfx1, Znrf1,
Znrf4
